cellular response to estrogen stimulus
Sus scrofa, Gene Ontology annotations

Any process that results in a change in state or activity of a cell (in terms of movement, secretion, enzyme production, gene expression, etc.) as a result of stimulus by an estrogen, C18 steroid hormones that can stimulate the development of female sexual characteristics.

Identifier: GO:0071391
Synonyms: cellular response to oestrogen stimulus
Parent terms: is a cellular response to hormone stimulus; is a response to estrogen
Aspect: biological process
Evidence codes: IBA biological aspect of ancestor; IEA electronic annotation

Genes annotated directly (1):
- ESR1 (estrogen receptor 1): involved in, IBA

Genes annotated directly: involved in, IEA (12):
ARID5A, BCAS3, CDK12, CRHBP, MIR493, OCSTAMP, PELP1, RARA, SERPINB9, SFR1, SFRP1, TRIM24
